# cytosolic ribosome hibernation

Organism: Rattus norvegicus
Source: Gene Ontology annotations
Aspect: biological process
Evidence codes: IBA biological aspect of ancestor; ISO sequence orthology; ISS sequence or structural similarity

A cellular process that results in the silencing of ribosomes in quiescent cells. Quiescence takes place when cells encounter unfavorable conditions and cease to grow in bacteria and yeast. It also takes place in some specialized cells in higher eukaryotes, such as eggs. Ribosomes in a hibernation state are kept silent via association with proteins with inhibitory and protective functions.

Genes annotated directly (4):
- Dapl1 (death associated protein-like 1): involved in, IBA
- Serbp1 (Serpine1 mRNA binding protein 1): involved in, ISS; ISO
- Habp4 (hyaluronan binding protein 4): involved in, ISS
- Dap (death-associated protein): involved in, IBA

Identifier: GO:0141014
Synonyms: ribosome hibernation
Parent terms: is a negative regulation of cytoplasmic translation
